# type III protein secretion system complex

Organism: Escherichia coli K-12
Source: Gene Ontology annotations
Aspect: cellular component
Evidence codes: IEA electronic annotation; NAS non-traceable author statement

A complex of approximately 20 proteins, most of which are located in the cytoplasmic membrane that carries out protein secretion in the bacterial type III secretion system; type III secretion also requires a cytoplasmic, probably membrane-associated ATPase.

Genes annotated directly (9):
- flhA (flagellar biosynthesis protein FlhA): part of, NAS PMID:31337100
- flhB (flagellar biosynthesis protein FlhB): part of, NAS PMID:31337100
- fliH (flagellar biosynthesis protein FliH): part of, NAS PMID:31337100
- fliI (flagellar export ATPase FliI): part of, NAS PMID:31337100; IEA
- fliJ (flagellar biosynthesis protein FliJ): part of, NAS PMID:31337100
- fliO (flagellar biosynthesis protein FliO): part of, NAS PMID:31337100
- fliP (flagellar biosynthesis protein FliP): part of, NAS PMID:31337100
- fliQ (flagellar biosynthesis protein FliQ): part of, NAS PMID:31337100
- fliR (flagellar biosynthesis protein FliR): part of, NAS PMID:31337100

Identifier: GO:0030257
Synonyms: T3SS complex; TTSS complex
Parent terms: is a protein-containing complex
